Organism: Rattus norvegicus
Source: Rat Genome Database disease ontology annotations
Evidence codes: ISO sequence orthology

Genes annotated directly (2):
- Adamts13 (ADAM metallopeptidase with thrombospondin type 1 motif, 13): ISO PMID:9828246 | treatment, ISO PMID:26338302
- Vwf (von Willebrand factor): treatment, ISO PMID:26863353

Disease: Thrombotic Thrombocytopenic Purpura, Acquired
Identifier: DOID:9002448
Synonyms: Idiopathic thrombotic thrombocytopenic purpura; Moschowitz syndrome
Parent terms: is a thrombotic thrombocytopenic purpura
